GO Molecular Function Annotations 2015
Organism: Homo sapiens
Source: Harmonizome

phosphoserine phosphatase activity: DUSP26, PDXP, PSPH
  Catalysis of the reaction: L(or D)-O-phosphoserine + H2O = L(or D)-serine + phosphate. (Gene Ontology, GO_0004647)
acetylcholine receptor regulator activity: AGRN, CDK5, FNTA
  Interacting (directly or indirectly) with acetylcholine receptors such that the proportion of receptors in the active form is changed. (Gene Ontology, GO_0030548)
double-stranded dna exodeoxyribonuclease activity: APEX1, APEX2, EXO1, FEN1
  Catalysis of the sequential cleavage of mononucleotides from a free 5' or 3' terminus of a double-stranded DNA molecule. (Gene Ontology, GO_0008309)
transmembrane electron transfer carrier: CYB561
  Enables electron flow across a biological membrane, from donors localized on one side of the membrane to acceptors localized on the other side. These systems contribute to or subtract from the membrane potential, depending on the direction of electron flow. They are therefore important to cellular energetics. (Gene Ontology, GO_0022865)
succinate dehydrogenase activity: SDHA, SDHB, SDHC, SDHD
  Catalysis of the reaction: succinate + acceptor = fumarate + reduced acceptor. (Gene Ontology, GO_0000104)
n-acylmannosamine kinase activity: GNE, NAGK
  Catalysis of the reaction: ATP + N-acyl-D-mannosamine = ADP + N-acyl-D-mannosamine 6-phosphate. (Gene Ontology, GO_0009384)
gdp-dissociation inhibitor binding: PLXNB3, RAB5A, RAC1
  Interacting selectively and non-covalently with a GDP-dissociation inhibitor protein. (Gene Ontology, GO_0051021)
microtubule minus-end binding: CAMSAP2, CAMSAP3, CEP290
  Interacting selectively and non-covalently with the minus end of a microtubule. (Gene Ontology, GO_0051011)
tubulin-dependent atpase activity: KIF18A
  Catalysis of the reaction: ATP + H2O = ADP + phosphate. This reaction requires the presence of a tubulin dimer to accelerate release of ADP and phosphate. (Gene Ontology, GO_0070463)
thiomorpholine-carboxylate dehydrogenase activity: CRYM
  Catalysis of the reaction: NAD(P)+ + thiomorpholine-3-carboxylate = NAD(P)H + 3,4-dehydro-1,4-thiomorpholine-3-carboxylate. (Gene Ontology, GO_0047127)
phosphocholine phosphatase activity: PHOSPHO1
  Catalysis of the reaction: choline phosphate + H2O = choline + phosphate. (Gene Ontology, GO_0052731)
8-oxo-dgdp phosphatase activity: NUDT18
  Catalysis of the reaction 8-oxo-dGDP + H2O = 8-oxo-dGMP + phosphate. (Gene Ontology, GO_0044715)
aryldialkylphosphatase activity: PON1, PON3
  Catalysis of the reaction: aryl dialkyl phosphate + H2O = dialkyl phosphate + an aryl alcohol. (Gene Ontology, GO_0004063)
pre-mrna intronic pyrimidine-rich binding: RBM4
  Interacting selectively and non-covalently with a pyrimidine-rich (CU-rich) intronic sequence of a pre-messenger RNA (pre-mRNA). (Gene Ontology, GO_0097158)
adenylylsulfate kinase activity: PAPSS1, PAPSS2
  Catalysis of the reaction: ATP + adenylylsulfate = ADP + 3'-phosphoadenosine 5'-phosphosulfate. (Gene Ontology, GO_0004020)
histone tyrosine kinase activity: JAK2
  Catalysis of the transfer of a phosphate group to a tyrosine residue of a histone. Histones are any of a group of water-soluble proteins found in association with the DNA of plant and animal chromosomes. (Gene Ontology, GO_0035400)
hydrogen ion channel activity: ASIC5, HVCN1, NOX1, NOX5, SLC4A11
  Catalysis of facilitated diffusion of a hydrogen ion (by an energy-independent process) involving passage through a transmembrane aqueous pore or channel without evidence for a carrier-mediated mechanism. (Gene Ontology, GO_0015252)
choline kinase activity: CHKA, CHKB
  Catalysis of the reaction: ATP + choline = ADP + choline phosphate + 2 H(+). (Gene Ontology, GO_0004103)
endoplasmic reticulum signal peptide binding: SRP14, SRP54, SRP68
  Interacting selectively and non-covalently with an endoplasmic reticulum signal peptide, a specific peptide sequence that acts as a signal to localize the protein within the endoplasmic reticulum. (Gene Ontology, GO_0030942)
deoxycytidyl transferase activity: REV1
  Catalysis of the insertion of a dCMP residue opposite a template abasic site in DNA. (Gene Ontology, GO_0017125)
sugar-terminal-phosphatase activity: G6PC1, G6PC2, G6PC3
  Catalysis of the reaction: H2O + sugar phosphorylated on the terminal carbon = a sugar + phosphate. (Gene Ontology, GO_0050309)
carbon dioxide transmembrane transporter activity: AQP1
  Enables the transfer of carbon dioxide (CO2) from one side of a membrane to the other. (Gene Ontology, GO_0035379)
diacyl lipopeptide binding: TLR2, TLR6
  Interacting selectively and non-covalently with a lipopeptide containing a nonprotein moiety consisting of two acyl groups. (Gene Ontology, GO_0042498)
citrate transmembrane transporter activity: SFXN5, SLC13A5, SLC25A1
  Catalysis of the transfer of citrate, 2-hydroxy-1,2,3-propanetricarboyxlate, from one side of the membrane to the other. (Gene Ontology, GO_0015137)
cobalt ion binding: NUDT16, P2RX2, SLC11A2
  Interacting selectively and non-covalently with a cobalt (Co) ion. (Gene Ontology, GO_0050897)
mannose transmembrane transporter activity: M6PR
  Catalysis of the transfer of mannose from one side of the membrane to the other. Mannose is the aldohexose manno-hexose, the C-2 epimer of glucose. The D-(+)-form is widely distributed in mannans and hemicelluloses and is of major importance in the core oligosaccharide of N-linked oligosaccharides of glycoproteins. (Gene Ontology, GO_0015578)
beta-alanine-pyruvate transaminase activity: AGXT2
  Catalysis of the reaction: L-alanine + 2-oxopropanoate = pyruvate + beta-alanine. (Gene Ontology, GO_0016223)
rhodopsin kinase activity: GRK1, GRK4, GRK7
  Catalysis of the reaction: ATP + rhodopsin = ADP + phosphorhodopsin. (Gene Ontology, GO_0050254)
galactosylceramidase activity: GALC
  Catalysis of the reaction: D-galactosyl-N-acylsphingosine + H2O = D-galactose + N-acylsphingosine. (Gene Ontology, GO_0004336)
peptide antigen-transporting atpase activity: TAP2, TAPBP
  Catalysis of the reaction: peptide antigen(in) + ATP = peptide antigen(out) + ADP + phosphate. (Gene Ontology, GO_0015433)
